Gene set: HP_THYMUS_HYPERPLASIA
Species: Homo sapiens
Database: MSigDB 2026.2.Hs, Human Phenotype Ontology
Description: Thymus hyperplasia. Enlargement of the thymus. [https://orcid.org/0000-0002-0736-9199]
Exact source: HP:0010516

Members (6):
- MTHFR (methylenetetrahydrofolate reductase)
- AKT1 (AKT serine/threonine kinase 1)
- VANGL2 (VANGL planar cell polarity protein 2)
- ALG14 (ALG14 UDP-N-acetylglucosaminyltransferase subunit)
- TNF (tumor necrosis factor)
- PTEN (phosphatase and tensin homolog)
